Organism: Homo sapiens
Source: TransmiR v3, ChIP-seq

Level 1: binding at a predicted promoter (31):
- hsa-mir-12136
- hsa-mir-1227
- hsa-mir-1302-10
- hsa-mir-1302-3
- hsa-mir-142
- hsa-mir-153-1
- hsa-mir-1914
- hsa-mir-2467
- hsa-mir-26a-1
- hsa-mir-3128
- hsa-mir-3163
- hsa-mir-340
- hsa-mir-422a
- hsa-mir-4440
- hsa-mir-4441
- hsa-mir-4520-2
- hsa-mir-4736
- hsa-mir-4793
- hsa-mir-486-1
- hsa-mir-5704
- hsa-mir-626
- hsa-mir-647
- hsa-mir-6752
- hsa-mir-6789
- hsa-mir-6825
- hsa-mir-6835
- hsa-mir-6859-2
- hsa-mir-7-3
- hsa-mir-7161
- hsa-mir-7976
- hsa-mir-9-3

Level 2: binding at a promoter supported by high-throughput data (33):
- hsa-mir-5000
- hsa-mir-5697
- hsa-mir-2909
- hsa-mir-5001
- hsa-mir-4727
- hsa-mir-3680-1
- hsa-mir-5094
- hsa-mir-636
- hsa-mir-6812
- hsa-mir-6514
- hsa-mir-4485
- hsa-mir-4774
- hsa-mir-2277
- hsa-mir-6844
- hsa-mir-4503
- hsa-mir-586
- hsa-mir-591
- hsa-mir-4470
- hsa-mir-4438
- hsa-mir-6862-1
- hsa-mir-5009
- hsa-mir-1292
- hsa-mir-6859-3
- hsa-mir-1253
- hsa-mir-3651
- hsa-mir-6516
- hsa-mir-3115
- hsa-mir-7111
- hsa-mir-6862-2
- hsa-mir-3662
- hsa-mir-4515
- hsa-mir-6512
- hsa-mir-762

Transcription factor: ZNF232 (zinc finger protein 232)
